# GO0007016 cytoskeletal anchoring at plasma membrane

Organism: Homo sapiens
Source: miEAA, miRWalk GO mature

microRNAs (38):
- hsa-miR-1229-3p
- hsa-miR-1226-3p
- hsa-miR-221-3p
- hsa-miR-328-3p
- hsa-miR-30c-5p
- hsa-miR-335-5p
- hsa-miR-214-3p
- hsa-let-7b-5p
- hsa-let-7c-5p
- hsa-miR-615-3p
- hsa-miR-30a-5p
- hsa-miR-149-5p
- hsa-miR-124-3p
- hsa-miR-204-5p
- hsa-miR-132-3p
- hsa-miR-1-3p
- hsa-miR-34a-5p
- hsa-miR-25-3p
- hsa-miR-194-5p
- hsa-miR-29a-3p
- hsa-miR-222-3p
- hsa-miR-18a-3p
- hsa-let-7e-5p
- hsa-miR-1180-3p
- hsa-miR-183-5p
- hsa-miR-532-3p
- hsa-miR-186-5p
- hsa-miR-423-5p
- hsa-miR-92a-3p
- hsa-miR-92b-3p
- hsa-miR-18a-5p
- hsa-miR-331-3p
- hsa-miR-155-5p
- hsa-miR-760
- hsa-miR-9-5p
- hsa-miR-484
- hsa-miR-200a-3p
- hsa-miR-744-5p
